Organism: Homo sapiens
Source: Harmonizome dataset GeneRIF Biological Term Annotations
Set type: biological term
Association: gene-biological term associations from literature-supported statements describing functions of genes
Measurement: association by literature curation

Genes (12):
GJA1 APP ATM RNASE1 WRN B2M MMS22L TONSL SETMAR BRCA1 CXCL8 RAD51

Set: collapsed
